Organism: Mus musculus
Source: miEAA, miRWalk GO mature

microRNAs (33):
mmu-miR-340-5p, mmu-miR-297a-5p, mmu-miR-181a-5p, mmu-miR-93-5p, mmu-miR-425-5p, mmu-miR-106b-5p, mmu-miR-223-3p, mmu-miR-24-3p, mmu-miR-124-3p, mmu-miR-155-5p, mmu-miR-34b-5p, mmu-miR-541-5p, mmu-miR-17-5p, mmu-miR-758-3p, mmu-miR-483-5p, mmu-miR-301b-3p, mmu-miR-30e-5p, mmu-mir-483, mmu-miR-362-5p, mmu-miR-20a-5p, mmu-miR-136-5p, mmu-miR-122-5p, mmu-miR-15a-5p, mmu-miR-149-5p, mmu-miR-324-3p,
mmu-miR-19b-3p, mmu-miR-26a-5p, mmu-miR-190a-5p, mmu-miR-7b-5p, mmu-miR-9-5p, mmu-miR-196a-5p, mmu-miR-146a-5p, mmu-let-7b-5p

microRNA set: GO0040008 regulation of growth
